Organism: Homo sapiens
Source: Harmonizome dataset GO Biological Process Annotations 2015
Set type: biological process

Genes (1153):
AACS, ABCA1, ABCA4, ABCC9, ABCE1, ABCF3, ABCG5, ABCG8, ABHD12, ABL1, ABR, ACADS, ACAT1, ACBD5, ACOD1, ACP5, ACSL1, ACSL3, ACSL4, ACSL6, ACTA1, ACTA2, ACVR1C, ADA, ADAM17,
ADAM9, ADAMTS4, ADAMTS5, ADAR, ADARB1, ADCYAP1, ADGRV1, ADH5, ADH7, ADIPOQ, ADIPOR2, ADM, ADORA1, ADORA2B, ADRA1A, ADSS1, AFG3L2, AGL, AGRN, AGT, AHCY, AICDA, AIF1, AIPL1, AKIRIN2,
AKR1B10, AKR1C1, AKR1C3, AKR1C4, AKT1, ALB, ALDH1A2, ALDH1A3, ALDH3A1, ALPL, ANGPT2, ANKRD1, ANKRD17, ANKRD23, ANXA3, AOC1, AP1S1, APOA1, APOA2, APOB, APOBEC1, APOBEC3B, APOBEC3C, APOBEC3F, APOBEC3G,
APOBEC3H, APOC2, APOC3, APOE, AQP1, AQP2, AQP3, ARG1, ARRB1, ARRB2, ARSA, ARSB, ASCL1, ASGR1, ASIC2, ASIC3, ASNS, ASS1, ATF4, ATG12, ATG14, ATG2A, ATG2B, ATG4A, ATG4B,
ATG4C, ATG4D, ATG5, ATG7, ATOH7, ATP1A1, ATP1A2, ATP2B2, ATP4B, ATP8A2, AVPR1A, AXL, AZU1, B2M, BAD, BAG3, BAIAP2, BAIAP2L1, BAK1, BANF1, BATF, BATF2, BATF3, BCAS3, BCHE,
BCKDHB, BCL10, BCL2, BCL2L1, BCL2L11, BCL3, BCO1, BCO2, BCR, BDH1, BDKRB1, BDNF, BECN1, BEST1, BGLAP, BHLHA15, BHLHE40, BMAL2, BMP6, BMP7, BMPR2, BNIP3, BNIP3L, BPI, BPIFA1,
BPIFA2, BST2, BTBD17, BTG2, BTK, C2, C5AR1, CABP4, CACNA1A, CACNA1F, CACNA2D4, CACNB4, CACTIN, CADPS2, CALCA, CAMP, CARD9, CARTPT, CASP1, CASP2, CASP5, CASP8, CASP8AP2, CASP9, CAT,
CCKAR, CCL11, CCL19, CCL2, CCL20, CCL22, CCL28, CCL5, CCL8, CCNB1, CCND1, CCR4, CCR5, CCR7, CCT5, CD14, CD160, CD180, CD1D, CD207, CD24, CD36, CD37, CD3E, CD4,
CD40, CD47, CD63, CD86, CD8A, CDC73, CDK6, CDKN1A, CDKN2B, CDKN2D, CDS1, CEBPA, CEBPB, CEBPE, CFL1, CFP, CGAS, CHEK1, CHGA, CHI3L1, CHIA, CHIT1, CHRM2, CHRNA10, CHRNA9,
CHSY1, CHUK, CITED1, CLCN6, CLEC5A, CLEC6A, CLEC7A, CLN3, CLPS, CLU, CMPK2, CNGA1, CNGA2, CNGA3, CNGA4, CNGB1, CNGB3, CNN2, CNP, CNR1, CNR2, COCH, COL11A1, COL1A1, COL3A1,
COMT, COTL1, COX4I1, CPEB4, CPS1, CRADD, CRCP, CREBZF, CRP, CRTC1, CRY1, CRY2, CSF2, CSF2RB, CSF3, CSRP3, CST11, CTNNB1, CTR9, CTSG, CTSV, CX3CR1, CXCL1, CXCL10, CXCL11,
CXCL12, CXCL13, CXCL16, CXCL2, CXCL3, CXCL5, CXCL6, CXCL8, CXCL9, CXCR4, CYBA, CYBB, CYP11A1, CYP17A1, CYP1A1, CYP1A2, CYP24A1, CYP27B1, DAB2IP, DAD1, DAP, DCD, DCLK1, DCN, DDIT3,
DDIT4, DDX1, DDX21, DDX3X, DDX41, DDX60, DEFA3, DEFA4, DEFA5, DEFA6, DEFB1, DEFB108B, DEFB110, DEFB112, DEFB113, DEFB114, DEFB115, DEFB116, DEFB118, DEFB119, DEFB121, DEFB123, DEFB124, DEFB125, DEFB126,
DEFB127, DEFB128, DEFB129, DEFB131A, DEFB132, DEFB133, DEFB134, DEFB135, DEFB136, DENND5A, DENND5B, DHODH, DHRS3, DHX36, DHX58, DICER1, DMBT1, DMD, DNAH1, DNAJC15, DNAJC3, DRD3, DRGX, DROSHA, DSC2,
DSPP, DUOX2, DUSP10, EDN1, EDNRA, EDNRB, EEF1G, EGFR, EGR1, EIF2AK1, EIF2AK2, EIF2AK3, EIF2AK4, ELANE, ELAPOR1, ELMOD2, ELOVL4, ENG, ENO1, ENSA, EPHB1, EPO, EPX, ERAP1, ERCC1,
ETS1, EXOSC4, EXOSC5, EYS, F2R, F2RL1, F7, FADD, FADS1, FAM111A, FAS, FASLG, FBXL21P, FBXL3, FBXO22, FCER1G, FCN2, FCN3, FECH, FER, FGA, FGB, FGF10, FGR, FKBP1B,
FMO1, FNIP1, FNTA, FOS, FOSB, FOSL1, FOSL2, FOXA3, FOXF1, FOXO1, FOXP1, FOXP2, FOXP3, FSTL1, FUCA2, FYN, FZD5, G6PC1, G6PD, GABARAPL2, GADD45A, GALP, GAS2L1, GAS6, GATA3,
GATA4, GATM, GBP1, GBP2, GBP3, GBP6, GCG, GCGR, GCH1, GCK, GDF3, GFI1, GHRH, GHSR, GIP, GIPR, GJA1, GJA10, GJB6, GLI2, GLRA1, GLRB, GLRX2, GLUL, GNAI2,
GNAT1, GNAT2, GNAT3, GNB1, GNB5, GNG12, GNGT1, GNGT2, GNLY, GNPAT, GPAM, GPC1, GPC2, GPC3, GPC4, GPC5, GPC6, GPR15LG, GPX1, GPX2, GRIN2A, GRIN2B, GRIN2D, GRK1, GRM6,
GSDMD, GSK3B, GSN, GSS, GSTP1, GTF2F1, GUCA1A, GUCA1B, GUCA1C, GUCY1A1, GUCY2D, GUCY2F, H2BC11, H2BC12, H2BC21, HABP4, HAMP, HAT1, HDAC6, HERC5, HFE, HIGD1A, HLA-E, HLCS, HMGA1,
HMGA2, HMGB2, HMGCL, HMGCR, HMGCS1, HMOX1, HNRNPA0, HNRNPUL1, HP, HPN, HRG, HSD11B2, HSF1, HSPA5, HSPB1, HSPG2, HTN1, HTN3, HTR2A, HYAL1, HYAL2, HYAL3, ICAM1, ID2, IDO1,
IER3, IFI16, IFI44, IFI44L, IFIH1, IFIT1, IFIT2, IFIT3, IFIT5, IFITM1, IFITM2, IFITM3, IFNA10, IFNA14, IFNA16, IFNA17, IFNA2, IFNA21, IFNA4, IFNA5, IFNA6, IFNA7, IFNA8, IFNAR1, IFNAR2,
IFNB1, IFNE, IFNG, IFNGR1, IFNGR2, IFNK, IFNL1, IFNL2, IFNL3, IFNL4, IFNLR1, IFNW1, IGF1R, IGF2, IGFBP2, IKBKB, IKBKG, IL10, IL10RA, IL10RB, IL12A, IL12B, IL12RB2, IL13, IL15,
IL18BP, IL1B, IL1RN, IL22RA1, IL23A, IL23R, IL24, IL25, IL27, IL27RA, IL36RN, IL4, IL4R, IL6, IL6R, ILF3, ILRUN, INHA, INHBB, IRAK1, IRAK3, IRF1, IRF3, IRF4, IRF5,
IRF7, IRF8, IRF9, ISG15, ISG20, ITCH, ITGA2, ITGA6, ITGB1, ITLN1, IVNS1ABP, JAGN1, JAK2, JCHAIN, JUN, JUNB, JUND, JUP, KCNA1, KCNJ2, KCNJ8, KCNK4, KIT, KLF10, KRT8,
KYNU, LALBA, LAMTOR5, LBP, LCK, LCN2, LDHA, LDLR, LEAP2, LEP, LHFPL5, LIAS, LILRB1, LIPG, LITAF, LOC102724334, LOXHD1, LOXL1, LPL, LPO, LRAT, LRP1, LRP2, LRP6, LRP8,
LSM14A, LTA, LTBR, LTF, LXN, LY96, LYN, LYST, LYZ, MALT1, MAOB, MAP1LC3A, MAP1LC3B, MAP1LC3B2, MAP1LC3C, MAP2K4, MAP3K1, MAP3K14, MAP3K2, MAPK14, MAPK3, MAPK8, MAPK9, MAPKAPK2, MAPKAPK3,
MAVS, MAX, MBL2, MDM2, MECOM, MECP2, MEF2C, MEIS2, METAP1, METAP2, MGMT, MGST1, MGST2, MICA, MKKS, MMP14, MMP24, MMP7, MPO, MR1, MRC1, MST1R, MTA1, MTHFR, MTOR,
MUC5B, MX1, MX2, MYBBP1A, MYD88, MYH13, MYO1F, MYOD1, NAPEPLD, NBR1, NCF1, NCF2, NCK1, NFKB1, NFKBIB, NFKBIL1, NGF, NGFR, NLRC3, NLRC4, NLRC5, NLRP1, NLRP10, NLRP3, NLRP6,
NMT1, NMT2, NOCT, NOD1, NOD2, NOS2, NOTCH1, NOTCH2, NOX3, NPAS1, NPAS3, NPC2, NPNT, NPPA, NQO1, NR1D1, NR1H3, NR1H4, NR2E3, NR2F6, NR4A2, NR4A3, NRF1, NTRK1, NTRK2,
NUAK1, NUAK2, NUDT1, OAS1, OAS2, OAS3, OASL, ODC1, OGG1, OGT, OPN1SW, OPN3, OPN4, OPN5, OPRK1, OPRM1, OPTN, OTC, OTOP1, OTUD5, OXCT1, OXT, P2RX3, P2RX7, P2RY1,
PAF1, PALM3, PARG, PAX2, PCBP2, PCSK1N, PCSK9, PDC, PDE2A, PDE4B, PDE4D, PDE6A, PDE6B, PDE6C, PDE6G, PDK2, PDK4, PDX1, PELI1, PELI3, PENK, PER1, PF4, PF4V1, PFKFB1,
PGLYRP1, PGLYRP2, PGLYRP3, PGLYRP4, PHLPP1, PICK1, PIEZO1, PIEZO2, PIK3C3, PIK3R4, PIM2, PITPNM1, PITX2, PKD1, PKD1L1, PKD2, PKD2L1, PKD2L2, PKDREJ, PKLR, PLA2G1B, PLA2G2A, PLAC8, PLB1, PLCG2,
PLD1, PLEKHB1, PLSCR1, PLSCR3, PLSCR4, PMAIP1, PML, PNLIP, POLR3A, POLR3B, POLR3C, POLR3D, POLR3F, POLR3G, POLR3H, POLR3K, PON1, PON3, POR, PPARD, PPARG, PPARGC1A, PPBP, PPEF1, PPM1D,
PPP1CA, PPP1CB, PPP1CC, PRDX3, PRF1, PRG2, PRKAA1, PRKAA2, PRKCA, PRKCD, PRKCQ, PRKN, PRKRA, PROX1, PSMA2, PSPH, PTCH1, PTEN, PTGER1, PTGER2, PTGER3, PTGER4, PTGES, PTGFR, PTGIR,
PTGS2, PTH, PTK2B, PTPRC, PTX3, PVR, PYCARD, RAB1A, RALB, RARA, RASGRP4, RBM4, RBM4B, RBP1, RBP2, RBP3, RBP4, RBPJ, RCVRN, RDH10, RDH11, RDH12, RDH5, RDH8, REG3G,
RELA, REN, RETN, RGR, RGS9, RGS9BP, RHO, RIGI, RIPK2, RLBP1, RNASE3, RNASE4, RNASE7, RNASEL, RNF5, ROMO1, RP1, RPE65, RPL39, RPS15A, RPS19, RPS6KA3, RPS6KB1, RPTOR, RRAGA,
RRAGB, RRAGC, RRAGD, RRH, RRP8, RSAD2, RYR2, S100A12, S100A14, S100A7, S100A8, S100A9, SAG, SAMHD1, SATB1, SCARB1, SCGB1A1, SCX, SDC1, SDC2, SDC3, SDC4, SDR16C5, SEH1L, SELE,
SELENOS, SELP, SERPINA1, SERPINA7, SERPINB9, SERPINC1, SERPINE1, SERPINE2, SFRP1, SFRP2, SFTPC, SFTPD, SGIP1, SGMS1, SHANK1, SHPK, SHROOM2, SHROOM3, SIPA1, SIRT1, SIRT2, SKP2, SLAMF8, SLC11A1, SLC12A2,
SLC16A1, SLC18A2, SLC1A2, SLC24A1, SLC25A25, SLC25A6, SLC27A4, SLC2A1, SLC34A1, SLC39A4, SLC39A5, SLC6A19, SLC6A4, SLC8A1, SLC9A1, SLFN11, SLITRK6, SMAD3, SMPD2, SNCA, SNX3, SOD1, SOD2, SOST, SOX14,
SOX2, SOX9, SPACA3, SPARC, SPHK1, SPON2, SPP1, SQSTM1, SRC, SRD5A2, SREBF1, SRR, SSC5D, SST, SSTR1, SSTR2, SSTR3, STAB1, STAB2, STAR, STAT1, STAT2, STAT5B, STC1, STC2,
STING1, STMN1, STRA6, STRC, SYK, TAC1, TACR1, TBC1D5, TBK1, TBL2, TBX21, TBXA2R, TCAP, TCF3, TCF7L2, TGFB1, TGFBR2, TH, THBD, THBS1, TICAM1, TIMP4, TIRAP, TJP1, TK1,
TLE5, TLR1, TLR2, TLR3, TLR4, TLR5, TLR6, TLR7, TLR8, TLR9, TMC1, TMC2, TMF1, TNC, TNF, TNFAIP3, TNFAIP8, TNFRSF10A, TNFRSF10B, TNFRSF11A, TNFRSF11B, TNFRSF14, TNFRSF1A, TNFRSF1B, TNFRSF8,
TNFSF14, TNFSF4, TNFSF8, TNIP2, TNIP3, TNRC6A, TP53, TPH2, TPT1, TRAF6, TREM1, TREM2, TRIB1, TRIM11, TRIM22, TRIM25, TRIM5, TRIM56, TRPA1, TRPC3, TRPM3, TRPM8, TRPV4, TSHB, TSPAN32,
TSPO, TTN, TTPA, TTR, TUB, TULP1, TULP4, TUSC2, TXN2, TXNIP, TYMS, UCN2, UCN3, UCP2, UCP3, UGT1A1, ULK1, ULK2, UNC119, UNC13D, UNC93B1, UPP1, URI1, USP2, USP33,
USP46, VCAM1, VGF, VIL1, VTCN1, WASL, WDFY3, WDR45, WDR45B, WFDC12, WIPF1, WIPI1, WIPI2, WNT11, WNT2B, WNT4, WNT5A, WNT9B, WRN, XBP1, XCL1, XPR1, YJU2B, ZC3H12A, ZC3HAV1,
ZEB1, ZFP36, ZNF175

Gene set: response to external stimulus
Any process that results in a change in state or activity of a cell or an organism (in terms of movement, secretion, enzyme production, gene expression, etc.) as a result of an external stimulus. (Gene Ontology, GO_0009605)
Link: http://amigo.geneontology.org/amigo/term/GO:0009605
